PC(16:0/22:2(13Z,16Z))
Homo sapiens, Harmonizome dataset HMDB Metabolites of Enzymes

Link: http://www.hmdb.ca/metabolites/HMDB07987
Set type: metabolite
Association: protein-metabolite associations by manual literature curation
Measurement: association by literature curation

Genes (77):
ABCB4, APOA5, ARFGAP1, ATP10A, ATP10B, ATP10D, ATP11A, ATP11B, ATP11C, ATP8A1, ATP8A2, ATP8B1, ATP8B2, ATP8B3, ATP8B4, ATP9A, BDH1, CEPT1, CHKA, CHPT1, CLC, LCAT, LPCAT1, LPCAT2, LPCAT3,
LRAT, LYPLA1, LYPLA2, MOGAT2, PCTP, PCYT1A, PCYT1B, PEBP1, PEBP4, PEMT, PITPNA, PITPNB, PITPNM1, PITPNM2, PITPNM3, PLA2G10, PLA2G12A, PLA2G12B, PLA2G15, PLA2G1B, PLA2G2A, PLA2G2C, PLA2G2D, PLA2G2E, PLA2G2F,
PLA2G3, PLA2G4A, PLA2G4B, PLA2G4C, PLA2G4D, PLA2G4E, PLA2G4F, PLA2G5, PLA2G6, PLB1, PLCD3, PLD1, PLD2, PLD3, PLD4, PLD6, PLSCR1, PLSCR2, PLSCR3, PLSCR4, PLSCR5, PLTP, PNPLA6, PTDSS1, SCGB1A1,
SGMS1, SGMS2
